Gene set: GOBP_POSITIVE_REGULATION_OF_FERROPTOSIS
Species: Homo sapiens
Database: MSigDB 2026.2.Hs, GO biological process
Description: positive regulation of ferroptosis
Exact source: GO:0160020

Members (11):
PCK2, LGALS13, LAMP2, HSPA8, SMURF2, TMEM164, HDAC3, KCTD10, DHCR7, ACSL4, PRKCB
